# congenital myasthenic syndrome 9

Organism: Mus musculus
Source: Alliance of Genome Resources disease annotations
Evidence codes: IEA electronic annotation; TAS traceable author statement

A congenital myasthenic syndrome characterized by autosomal recessive inheritance of defects in postsynaptic neuromuscular junctions, reduced miniature endplate potential amplitude, proximal muscle weakness and episodic respiratory insufficiency that has material basis in homozygous or compound heterozygous mutation in the MUSK gene on chromosome 9q31.

Associated genes (1):
- Musk (muscle, skeletal, receptor tyrosine kinase): implicated, TAS PMID:16337809; TAS (Musk<tm1Vwi>) PMID:16337809; TAS PMID:18718936 | implicated via orthology, IEA based on MUSK (Hsa)

Identifier: DOID:0110670
Synonyms: CMS9; congenital myasthenic syndrome 9, associated with acetylcholine receptor deficiency
Parent terms: is a autosomal recessive disease; is a congenital myasthenic syndrome
